Gene set: Elevated Level Of Mitotic Sister Chromatid Exchange MP:0003701
Species: Mus musculus
Database: Enrichr library MGI Mammalian Phenotype Level 4 2024
Set type: genes associated with a phenotype
Resource: http://www.informatics.jax.org/

Genes (9):
Ranbp2, Nsmce2, Recql, Pml, Cda, Fancm, Parp2, Lig3, Parp1
